Organism: Gallus gallus
Source: Gene Ontology annotations
Aspect: molecular function
Evidence codes: IEA electronic annotation

Genes annotated directly (1):
- THUMPD2 (THUMP domain containing 2): enables, IEA

GO term: U6 snRNA (guanine-N(2))-methyltransferase activity
Catalysis of the reaction: guanosine in U6 snRNA + S-adenosyl-L-methionine = H+ + N(2)-methylguanosine in U6 snRNA + S-adenosyl-L-homocysteine.
Identifier: GO:0160230
Parent terms: is a snRNA methyltransferase activity
